Organism: Escherichia coli K-12
Source: Gene Ontology annotations
Aspect: molecular function
Evidence codes: IBA biological aspect of ancestor; IDA direct assay; IEA electronic annotation

Genes annotated directly (1):
- argC (N-acetylglutamylphosphate reductase): enables, IDA PMID:13863980; IEA; IBA

GO term: N-acetyl-gamma-glutamyl-phosphate reductase (NADP+) activity
Catalysis of the reaction: N-acetyl-L-glutamate 5-semialdehyde + NADP+ + phosphate = N-acetyl-5-glutamyl phosphate + NADPH + H+.
Identifier: GO:0003942
Parent terms: is a oxidoreductase activity, acting on the aldehyde or oxo group of donors, NAD or NADP as acceptor
